Organism: Homo sapiens
Source: Enrichr library Virus-Host PPI P-HIPSTer 2020
Set type: human proteins that interact, or are predicted to interact, with a virus or viral protein
Resource: http://phipster.org/

Genes (48):
- ALPK2 (alpha kinase 2)
- ALPK3 (alpha kinase 3)
- ARHGEF4 (Rho guanine nucleotide exchange factor 4)
- ATM (ATM serine/threonine kinase)
- B2M (beta-2-microglobulin)
- BARD1 (BRCA1 associated RING domain 1)
- BRCA1 (BRCA1 DNA repair associated)
- CD8A (CD8 subunit alpha)
- CDK2 (cyclin dependent kinase 2)
- CSNK2A1 (casein kinase 2 alpha 1)
- CTNNB1 (catenin beta 1)
- ECT2 (epithelial cell transforming 2)
- EGFR (epidermal growth factor receptor)
- ELAVL1 (ELAV like RNA binding protein 1)
- ESR1 (estrogen receptor 1)
- FN1 (fibronectin 1)
- GRB2 (growth factor receptor bound protein 2)
- GSK3B (glycogen synthase kinase 3 beta)
- ITGA4 (integrin subunit alpha 4)
- KIR3DS1 (killer cell immunoglobulin like receptor, three Ig domains and short cytoplasmic tail 1)
- LIG4 (DNA ligase 4)
- LILRB1 (leukocyte immunoglobulin like receptor B1)
- LILRB2 (leukocyte immunoglobulin like receptor B2)
- MYBPHL (myosin binding protein H like)
- NRG2 (neuregulin 2)
- PARP1 (poly(ADP-ribose) polymerase 1)
- PARP4 (poly(ADP-ribose) polymerase family member 4)
- PAXIP1 (PAX interacting protein 1)
- PFAS (phosphoribosylformylglycinamidine synthase)
- PSMD4 (proteasome 26S subunit ubiquitin receptor, non-ATPase 4)
- ROR2 (ROR family WNT receptor 2)
- SFN (stratifin)
- SIGLEC6 (sialic acid binding Ig like lectin 6)
- SRC (SRC proto-oncogene, non-receptor tyrosine kinase)
- STAT1 (signal transducer and activator of transcription 1)
- STAT3 (signal transducer and activator of transcription 3)
- TRA (T cell receptor alpha locus)
- TRB (T cell receptor beta locus)
- TRIB3 (tribbles pseudokinase 3)
- TTN (titin)
- UBC (ubiquitin C)
- VCAM1 (vascular cell adhesion molecule 1)
- YWHAB (tyrosine 3-monooxygenase/tryptophan 5-monooxygenase activation protein beta)
- YWHAE (tyrosine 3-monooxygenase/tryptophan 5-monooxygenase activation protein epsilon)
- YWHAG (tyrosine 3-monooxygenase/tryptophan 5-monooxygenase activation protein gamma)
- YWHAH (tyrosine 3-monooxygenase/tryptophan 5-monooxygenase activation protein eta)
- YWHAQ (tyrosine 3-monooxygenase/tryptophan 5-monooxygenase activation protein theta)
- YWHAZ (tyrosine 3-monooxygenase/tryptophan 5-monooxygenase activation protein zeta)

Gene set: Human adenovirus 28 E3 44.5K-like protein (gene: E3)
